Organism: Homo sapiens
Source: Enrichr library Reactome 2022
Set type: genes taking part in a curated pathway
Resource: https://reactome.org/download-data

Genes (37):
H2AC6, H2BC11, H2AC4, TINF2, H4C15, H2BC3, H2AC20, H2AZ1, TERF2, H2AB1, H2BC26, H2BC12, NEIL3, H2AC14, H2AX, H2BC13, H2BC9, TERF1, H2BC15, H2BC4, POT1, ACD, H2AJ, MPG, TERF2IP,
MUTYH, H2BC12L, H2BC21, H3-4, H2BC17, H2AZ2, H2AC7, H2AC19, H2BC14, H2BC5, OGG1, H2BC1

Gene set: Cleavage Of Damaged Purine R-HSA-110331
